# ubiquinol-6 biosynthesis from 4-aminobenzoate

Organism: Saccharomyces cerevisiae
Source: YeastCyc, ConsensusPathDB

Genes (6):
- COQ5 (2-hexaprenyl-6-methoxy-1,4-benzoquinone methyltransferase)
- CAT5 (putative monooxygenase CAT5)
- COQ2 (4-hydroxybenzoate octaprenyltransferase)
- COQ6 (putative N,N-dimethylaniline monooxygenase COQ6)
- ARH1 (NADPH-adrenodoxin reductase)
- COQ3 (hexaprenyldihydroxybenzoate methyltransferase)
